GO term: HLA-E specific inhibitory MHC class Ib receptor activity
Species: Mus musculus
Database: Gene Ontology annotations
Description: Combining with a MHC class Ib molecule of the HLA-A subclass to mediate signaling that inhibits activation of a lymphocyte.
Identifier: GO:0062082
Parent terms: is a inhibitory MHC class Ib receptor activity
Aspect: molecular function
Evidence codes: IBA biological aspect of ancestor; IEA electronic annotation; ISO sequence orthology

Genes annotated directly (2):
- Klrc1 (killer cell lectin-like receptor subfamily C, member 1): enables, ISO
- Klrd1 (killer cell lectin-like receptor, subfamily D, member 1): enables, IBA; IEA; ISO
